Organism: Canis lupus familiaris
Source: Gene Ontology annotations
Aspect: biological process
Evidence codes: IBA biological aspect of ancestor; IEA electronic annotation; IMP mutant phenotype; ISS sequence or structural similarity

Genes annotated directly (5):
- CCDC66 (coiled-coil domain containing 66): involved in, IBA; IEA; ISS
- DNMBP (dynamin binding protein): involved in, IMP PMID:26895965; IBA; IEA
- IFT43 (intraflagellar transport 43): involved in, IEA; ISS
- RAB8A (RAB8A, member RAS oncogene family): involved in, ISS
- RPGR (retinitis pigmentosa GTPase regulator): involved in, ISS

Genes annotated directly: involved in, IBA; IEA (59):
IFT54, EHD1, CILK1, IFT20, C2CD3, PIBF1, ABLIM1, CFAP54, TEKT3, ABLIM3, HYLS1, RILP, DCDC2, TTBK2, FBXW8, BBS7, TMEM231, ADPRS, CPAP, ARL3, CFAP161, CFAP184, EHD3, BBS5, CEP250,
DZIP1L, CCDC57, CEP83, IQUB, TCTN1, TXNDC15, TEKT5, UNC119B, DISC1, CEP164, BBS2, CEP20, DYNC2I1, TMEM237, MKS1, CPLANE1, CFAP47, CCDC28B, IFT38, CEP126, DZIP1, WDR19, BBS4, EHD4, TEKT1,
TCTN3, CEP41, IFT46, CEP162, CFAP263, TBC1D31, TMEM138, TTC39C, KIAA0586

Genes annotated directly: involved in, IEA (86):
AHI1, SCLT1, POC1B, PARVA, ARL13B, SNAP29, WDR90, B9D1, CEP131, DYNLT2B, AVIL, NDUFAF2, PRICKLE1, CCDC15, RAB23, WDR11, EHD2, RAB17, IFT140, STK36, IQCB1, PTPN23, FAM161A, RILPL2, IFT56,
GSN, ALPK1, CFAP298, CFAP53, NUDCD3, POC1A, TTLL8, ADAMTS9, IFT74, TTLL3, UBXN10, KCTD10, MICALL1, SPAG16, PLA2G3, IFT172, CFAP43, TEKT4, CFAP70, CC2D2A, NME7, RSPH4A, SSX2IP, IFT81, DNAAF1,
ARMC9, CFAP221, CIBAR1, IFT122, ASAP1, TMEM17, OCRL, SMIM27, ATP6V1D, FOXJ1, CCNO, FAM149B1, ADAMTS20, FHDC1, HOATZ, EXOC4, IFT52, YIF1B, BBS1, IFT80, TMEM216, BBS9, DYNC2I2, TTC8, PLK4,
PCM1, CFAP20, SNX10, NPHP3, RILPL1, DRC2, KIF3B, RABL2B, KIAA0753, LRRC45, TMEM107

Genes annotated directly: involved in, IEA; IBA (11):
- BBIP1 (BBSome interacting protein 1)
- CEP70 (centrosomal protein 70)
- CEP89 (centrosomal protein 89)
- CIBAR2 (CBY1 interacting BAR domain containing 2)
- FBF1 (Fas binding factor 1)
- INTU (inturned planar cell polarity protein)
- MKKS (MKKS centrosomal shuttling protein)
- PTPDC1 (protein tyrosine phosphatase domain containing 1)
- TMEM67 (transmembrane protein 67)
- TRAPPC14 (trafficking protein particle complex subunit 14)
- WDR35 (WD repeat domain 35)

Genes annotated directly: involved in, IBA (14):
- RFX2 (regulatory factor X2)
- OFD1 (OFD1 centriole and centriolar satellite protein)
- CDC14A (cell division cycle 14A)
- LOC119868838 (septin-2)
- KIF2B (kinesin family member 2B)
- NME8 (NME/NM23 family member 8)
- ELMOD1 (ELMO domain containing 1)
- ELMOD3 (ELMO domain containing 3)
- KIF3C (kinesin family member 3C)
- A0A8I3PR12
- MAK (male germ cell associated kinase)
- KIF2C (kinesin family member 2C)
- DUSP23 (dual specificity phosphatase 23)
- ATXN10 (ataxin 10)

Further genes annotated to more specific terms (97):
NPHP1, TPGS1, DRC4, DNAAF3, SPACA9, CFAP157, RPGRIP1L, CEP290, PIERCE1, LOC119881789, A0A8I3PWR9, LRGUK, CEP19, DNAJB13, DNAH17, TBC1D21, DNAH12, CCDC181, WDR44, ODAD3, ZMYND12, JHY, DNAL1, CFAP206, DAW1,
CCDC39, DNAI2, A0A8I3PRG4, DNAI3, CCDC13, DYNLL1, CFAP61, RPGRIP1, BBS10, DNAAF11, DRC7, DNAH8, DCX, MEIG1, ZMYND10, FUZ, DNAH1, DNAH7, RSPH1, CFAP65, TMEM80, TTC12, ARMC12, LRRC46, MCIDAS,
CCDC63, CFAP91, ODAD4, A0A8I3S8X7, ARMC2, CPLANE2, RSPH9, KCNQ1, DNAAF19, IFT88, TTLL5, LRRC23, SPAG6, RP1, A0A8I3NTK6, CCDC40, PIERCE2, GK2, A0A8I3RSS6, ODAD1, CCDC146, HYDIN, MNS1, DCTN1, A0A8I3PRD2,
SPAG17, CFAP44, RP1L1, DNAI4, DNAAF4, BBOF1, DNAAF6, DNAH3, DNAI1, DNAAF2, KCNF1, TBC1D32, SPEF2, CFAP97D1, DRC9, DYNC2LI1, SPATA6, DNAAF5, IFT57, GORAB, DNAH2, DRC1

GO term: cilium assembly
The assembly of a cilium, a specialized eukaryotic organelle that consists of a filiform extrusion of the cell surface. Each cilium is bounded by an extrusion of the cytoplasmic membrane, and contains a regular longitudinal array of microtubules, anchored basally in a centriole.
Identifier: GO:0060271
Synonyms: ciliogenesis; cilium formation; microtubule-based flagellum assembly
Parent terms: is a cilium organization; is a organelle assembly; is a plasma membrane bounded cell projection assembly
Child terms with annotated genes: axoneme assembly (82); intraciliary transport involved in cilium assembly (6); motile cilium assembly (51); cytosolic ciliogenesis (2); trans-Golgi to periciliary membrane compartment transport (1); ciliary transition zone assembly (2); non-motile cilium assembly (34)
